# phenol-containing compound metabolic process

Organism: Mus musculus
Source: Gene Ontology annotations
Aspect: biological process
Evidence codes: IEA electronic annotation; IMP mutant phenotype; ISO sequence orthology

The chemical reactions and pathways involving a phenol, any compound containing one or more hydroxyl groups directly attached to an aromatic carbon ring.

Genes annotated directly (3):
- Cyp1a1 (cytochrome P450, family 1, subfamily a, polypeptide 1): acts upstream of or within, IMP PMID:17052995
- Myo5a (myosin VA): involved in, IEA
- Sult1b1 (sulfotransferase family 1B, member 1): involved in, IEA; ISO

Further genes annotated to more specific terms (96):
Med1 Sult2a8 Ctsb Cpq Cyp2e1 Dct Crym Grin2a Sult2a3 Ctsl Slc16a2 Aldh9a1 Oca2 Nr4a2 Insm1 Ndufs4 Sult2a7 Aldh2 Tomt Rtl4 Dao Snca Cyp2d22 Slc5a5 Mdga1
Slitrk1 Pde1b Cyp2d26 Slco4a1 Btbd9 Atp7a Dio1 Sult2a4 Npr1 Ly6e Gch1 Slc26a7 a Slc45a2 Tyrp1 Comt Spr Sult2a6 Slc6a3 Duox2 Kl Tph2 Agtr1a Pmel Iyd
Crhr2 Epas1 Tgfb2 Agtr2 Tg Atp2b2 Htr1a Sult2a5 Gpr37 Cga Duox1 Cited1 Maoa Ddc Tpo Fah Dbh Tph1 Bcl2 Dio3 Hprt1 Gnat2 Slc1a1 Foxe1 Pnmt
Trpc1 Dio2 Rnf180 Vhl Sult2a1 Ctsk Th Sult1a1 Mc1r Prkn Gata3 Sncaip Gcnt4 Tyr Hand2 Slc16a10 Sult2a2 Sncb Drd2 Maob Ednra

Identifier: GO:0018958
Synonyms: carbolic acid metabolic process; carbolic acid metabolism; hydroxybenzene metabolic process; hydroxybenzene metabolism; phenol-containing compound metabolism
Parent terms: is a metabolic process
Child terms with annotated genes: melanin metabolic process (13); catechol-containing compound metabolic process (44); 4-nitrophenol metabolic process (2); phenol-containing compound catabolic process (12); thyroid hormone metabolic process (32); serotonin metabolic process (17); phenol-containing compound biosynthetic process (35); octopamine metabolic process (1)
